# ATPase-coupled monoatomic cation transmembrane transporter activity

Organism: Nakaseomyces glabratus CBS 138
Source: Gene Ontology annotations
Aspect: molecular function
Evidence codes: IEA electronic annotation

Enables the transfer of a solute or solutes from one side of a membrane to the other according to the reaction: ATP + H2O + cation(out) = ADP + phosphate + cation(in).

Genes annotated directly (2):
- CAGL0M11308g: enables, IEA
- ENA1: enables, IEA

Further genes annotated to more specific terms (11):
VMA13, CAGL0J01870g, CAGL0D04048g, CAGL0E06204g, CAGL0I01562g, CAGL0F08987g, VMA1, CAGL0H03938g, CAGL0E05346g, CAGL0L05126g, CAGL0J00627g

Identifier: GO:0019829
Synonyms: ATP-dependent cation transmembrane transporter activity; cation-transporting ATPase activity
Parent terms: is a monoatomic cation transmembrane transporter activity; is a active monoatomic ion transmembrane transporter activity; is a ATPase-coupled transmembrane transporter activity
Child terms with annotated genes: P-type calcium transporter activity (1); proton-transporting ATPase activity, rotational mechanism (10)
